Organism: Macaca mulatta
Source: Gene Ontology annotations
Aspect: cellular component
Evidence codes: IEA electronic annotation; ISS sequence or structural similarity

Genes annotated directly (1):
- SPOCK1 (SPARC (osteonectin), cwcv and kazal like domains proteoglycan 1): located in, ISS

Genes annotated directly: located in, IEA (8):
- KCNQ3 (potassium voltage-gated channel subfamily Q member 3)
- HAPLN2 (hyaluronan and proteoglycan link protein 2)
- SCN1A (sodium voltage-gated channel alpha subunit 1)
- MYOC (myocilin)
- SCN9A (sodium voltage-gated channel alpha subunit 9)
- CNTN2 (contactin 2)
- DAG1 (dystroglycan 1)
- DLG1 (discs large MAGUK scaffold protein 1)

GO term: node of Ranvier
An axon part that is a gap in the myelin where voltage-gated sodium channels cluster and saltatory conduction is executed.
Identifier: GO:0033268
Parent terms: is a cellular anatomical structure; part of main axon
